Organism: Mus musculus
Source: Gene Ontology annotations
Aspect: biological process
Evidence codes: ISO sequence orthology; ISS sequence or structural similarity

Genes annotated directly (4):
- Fgf13 (fibroblast growth factor 13): involved in, ISS; ISO
- Kif5b (kinesin family member 5B): involved in, ISO
- Scn1b: involved in, ISS; ISO
- Gper1 (G protein-coupled estrogen receptor 1): involved in, ISO

GO term: positive regulation of voltage-gated sodium channel activity
Any process that activates or increases the frequency, rate or extent of voltage-gated sodium channel activity.
Identifier: GO:1905152
Synonyms: positive regulation of voltage gated sodium channel activity; positive regulation of voltage-dependent sodium channel activity; positive regulation of voltage-gated sodium ion channel activity; positive regulation of voltage-sensitive sodium channel; up regulation of voltage gated sodium channel activity; up regulation of voltage-dependent sodium channel activity
Parent terms: is a regulation of voltage-gated sodium channel activity; is a positive regulation of sodium ion transmembrane transporter activity; is a positive regulation of cation channel activity
